# RFXAP (regulatory factor X associated protein)

Organism: Homo sapiens
Source: ChIP-Atlas target genes
Method: ChIP-seq peaks within 1 kb of the transcription start site, averaged over public experiments; at most 1,000 genes are listed

Genes ranked by mean peak score (1000):
NPAS4, TPP1, RCL1, TOP2B, IP6K2, MYBPC2, SULT2B1, HAUS5, DIP2A, GATAD2A, HLA-DMA, HLA-C, CAMTA1, YWHAQ, PNRC2, XKR7, LOC100421372, HSPA14, CDNF, TSPYL4, DSE, TSPYL2, MXI1, VCP, MARK3,
RAP2A, TAOK2, KDM4A, RAB4B, TP53INP1, RAB40B, B2M, HLA-A, HLA-F, ATOSA, TRAPPC6A, BLOC1S3, PSMB8, IQSEC3, CKS2, HLA-E, CDKN2D, PPP2R5D, MXD1, RFX5, TRIM26, COX14, PNRC1, BTN2A2, TSPYL1,
TAP1, PSMB9, PSMD3, NASP, CCNG2, HLA-DMB, YPEL2, TNFAIP8, NUMA1, LRTOMT, APOC1, PCF11, BTN3A2, ARAP1, BTN2A1, HLA-B, UBB, SENP2, MXD4, RNF103-CHMP3, RMND5A, CDK4, TEKT1, OTUD5, MR1,
BTN3A1, ZFAND4, ZNF429, PDCD4, PRKCZ, ZNF672, PRDM10, TOB1, CKAP2, TTC9C, HNRNPUL2, DDIT4, SOX12, B9D1, HLA-DRB1, ZNF791, ZNF490, PDXP, CNOT1, HLA-DRA, GTF2IRD2, GART, TCAIM, XRCC1, PINLYP,
CEP120, MTRNR2L2, ATRX, BTN3A3, CD74, CIC, ARRDC3, KLF9, GTF2IRD2B, PIK3R3, HLA-DQB1, EBAG9, ABAT, CEP164, NUP42, SLC2A12, RAB37, PPP6R3, DUSP6, HTR5A, IFT57, CELSR3, APTX, EMC9, SRSF3,
PTPN4, TTC8, RPS6KA5, DGLUCY, AKAP13, LRRC73, ACTR3C, RLF, EPS15, GBF1, MTRNR2L8, ZNF526, DEDD2, GTF2I, COQ10A, BRD2, CPLX2, SHBG, FXR2, GOLGB1, SESN3, ACTR1B, INSM2, UCP2, L1CAM,
DNAJC1, SNX12, HLA-DPB1, RHOB, PPIP5K1, CCND1, RANBP3, GLRA1, SCRT1, TANGO2, ARVCF, SF3B5, SEC23B, ABCC6, FAM47E-STBD1, FAM47E, RHBDD2, CHGB, MAP3K14, MAN1A2, ZNF8, CCDC34, EPHA10, KPNB1, ZER1,
ARL15, TRIM74, ELMOD2, TYK2, BARHL1, FAM111A, HSD17B7, NEMP1, PI4K2A, CALU, FASN, IPO4, CBX8, N4BP2, WDR6, FAM227B, DTWD1, EVI5L, DOLPP1, WBP1, CAT, PIP4P1, TAP2, CCDC86, PLEKHH3,
LRIG1, TFDP2, YWHAZ, STX16, RBM15, REV3L, GTF3C3, CEP131, NTSR2, PLCXD2, PJA2, LEMD3, MPV17L2, RBM42, SCRT2, DYRK1B, KDM4B, CPD, GADD45A, CABIN1, MED23, DDX60L, THADA, COPZ1, ZNF574,
INTS3, UBC, TMEM53, ARMH1, TIGD1, EIF4E2, TIGAR, UBE2N, MANBAL, HMGCR, CDK5RAP1, SLC43A2, SPRYD3, COQ10B, TFCP2, ATP6AP1, TACO1, SRRM3, TULP3, HOMEZ, WTAP, SOD2, PEX3, CHRNB2, ADAT2,
SNAP25, NICN1, TADA2B, CFAP184, CA13, KDM3A, LRRC59, MAPK8IP2, HEATR5A, F11R, TRMT1L, SWT1, CNPY3, PCNA, LTBP4, PRMT5, SYBU, CCDC92B, CCDC88A, SLC7A6OS, PRMT7, DTD2, WDR36, MVD, AASS,
ARRDC4, H4C12, USP30, GMPPB, PLEKHM3, NDUFC2-KCTD14, NDUFC2, TMEM231, NDUFAF5, ESF1, SLC25A36, ARL6IP1, HES3, CCDC134, DDX1, CHIC2, HLA-DOA, METTL9, SAXO1, RRAGA, RAD54L2, COPS4, LHFPL5, METTL13, PAIP2,
ZNF865, GOT1, RABGGTA, TRIP4, OGDHL, TRMT11, MCM7, COPS7B, AP4M1, SCFD1, NPPB, KLF11, MFF, TMEM242, SF3B6, HERPUD1, FAM228B, ARHGAP18, RCAN3, SLC39A3, SCGN, TBC1D19, HLA-DPA1, HDAC2, NME1-NME2,
NME1, HPCA, GCFC2, HAPSTR1, MTMR12, GRPEL1, NUF2, SLBP, ANK1, TOB2, GSK3B, DCP1A, CEBPB, SLC12A5, PTPRN, PGBD5, CYCS, LOC112694756, GNE, CDC14B, RPS7, H3-3B, SLC25A38, KATNA1, WDR25,
WARS1, DDB2, PPP1R3C, SST, RFC1, PMS2, AIMP2, PHF1, PSMF1, HMGB1, INTS12, GSTCD, DDX41, RRN3, NSFL1C, RSPH1, NRL, SNRPA, ACTMAP, ZNF189, MRPL50, UBXN11, TSPAN3, ANKRD36C, MRPL58,
CYLD, ETFA, AATF, COMMD1, DNAJC6, HMGCS1, USPL1, STAT3, XBP1, HNRNPH2, NFIA, PNPO, MRPS23, VWC2L, TINF2, MNAT1, PDK2, CFAP20, SOX4, SF3A3, DZIP1, RAD50, BRMS1L, POLR1H, GIPC1,
MMP24, ENSA, TEDC1, RUVBL1, BMAL1, NHLRC1, RNF130, CWC25, IQCH, AAGAB, IFT56, SKA2, PRR11, CDIP1, TPP2, PTPRS, PABPN1, TRMT61B, ARL2BP, SUOX, GINS1, COPS8, IDI1, SECISBP2, CLIC4,
MIB2, ANKRD36, ZC3H7A, ODC1, LTV1, MTF2, ALG10B, OPA1, PRORP, PPP2R3C, MRPL44, HMGN3, AP3M2, C17orf75, NUCLEOLIN, FAM117B, FMNL3, CSNK1D, PHKG2, MORN2, DHX57, CYB5B, SSBP1, SNRPB2, ZDHHC5,
MRPL3, KCNK12, ATP10D, ACSL3, PPWD1, PET117, LENG1, KAT14, CENPK, TEFM, NUP153, GRM1, WHAMM, MPC2, DCAF6, SDF2L1, NOL7, TPD52L2, RPL31, SMARCD2, LAMP1, SYVN1, NEURL2, HMGA1, CTSA,
DCAF5, MZT1, BORA, CCDC107, MTIF2, CHRM4, SPG11, SELENOS, ZNF23, ZCCHC3, RANBP2, DAG1, DPY19L4, DCAF11, SEZ6, ZNF337, GOT2, DLX6, RIF1, RBM28, CPLANE2, TMEM217, TBC1D22B, RNF5, POLR3E,
CRELD1, C12orf57, AGPAT1, TOR2A, KANSL3, TMEM120A, LANCL1, CPS1, GOLPH3L, TCERG1, TBCCD1, DNAJB11, ATP5F1E, GINS3, PMVK, MST1, G6PC3, IFT38, TBC1D13, PALB2, DUS1L, DCTN5, VTA1, TMEM183A, NMBR,
LRCH4, FBXO24, CRB1, NUP54, CCNC, CALM2, CBFA2T2, IST1, SLC30A1, ZCCHC17, SNRNP40, FANCL, FANCD2, RBM45, KMT2E, IRF9, SLC44A1, PSAT1, DNAH6, AAR2, MOB4, LMCD1, VGF, CCT4, TMEM181,
SAR1B, ZSWIM7, TTC19, DYNLT2, ERMARD, NDUFS7, ALKBH3, MRPS30, TMEM101, TM2D2, ADAM9, USP14, CSTF1, AURKA, SAYSD1, PPM1D, RRP1B, HSF2BP, BET1, RWDD1, MTHFD2, TYSND1, CDC16, AGPS, UNC80,
SNX17, NGDN, MAVS, EIF2B4, SLC35A3, IKZF3, CUTA, ACAT2, KCNAB2, FRA10AC1, SPTSSA, CCNL1, TOR1AIP1, SESN2, RHOT2, GORASP2, CHMP4A, ZNF721, SETDB2, PIGG, CAB39L, PEDS1-UBE2V1, PEDS1, DDX56, SLC25A21,
CTNNB1, AARS2, ZNF692, SOS1, RSPH3, ERLEC1, ASB3, PRKAR1A, RNASEH1, TOP3B, STX18, CCDC186, SCAND1, CCAR2, TMA16, RAB5IF, ZNF292, SLC24A1, INTS14, RPL37, NR0B2, CEP295, C7orf57, WASHC2C, STK25,
PIKFYVE, SACM1L, HEMK2, HSD17B12, SOCS7, AURKAIP1, PURA, LONP2, ABCC11, MBNL2, UQCC5, EIF2S1, ATP6V1D, POLDIP3, DLD, DDX18, SEC23A, PDE1C, MRPL40, HIRA, H4C15, H4C14, TOMM34, HECTD1, SURF6,
RPL27, HPS5, GTF2H1, COG7, FAN1, ANGEL1, TVP23B, SDHAF3, RADX, NDE1, KLF10, E2F1, ATP2B1, ERLN, GALK2, COPS2, KMT5C, DOHH, FAAH, THAP4, SGF29, IMMP1L, ELP4, ATG4B, TSPAN31,
TMEM41A, TSPAN10, SVOP, NPLOC4, ZNF341, TDRD7, SNRPB, GET3, MRPL53, EPM2A, WFDC3, TUT1, SEC14L1, MAP2K1, DNTTIP1, MPC1, C10orf88, USP32, MIA2, DNAJC11, DCLRE1C, CENPA, CTNNBL1, BBS12, RPN1,
NDUFAB1, MRPS31, GTF2H2, DRG2, SPRING1, RSPH4A, RPTOR, RP2, RNFT2, HLA-DOB, GTF2H2C_2, POLR2C, NDUFV3, HNRNPA3, EEFSEC, E2F6, ANKAR, SLC33A1, MOSPD3, VPS53, TPH2, PSMD4, PIN1, MDP1, GDAP1L1,
SRFBP1, PPIP5K2, POLD2, H2BC17, H2AC17, GIN1, STARD4, SGO2, DNAJC27, STOML2, SERTAD1, NUS1, NCOA5, GPCPD1, ATP5MC1, TSLIG3B, ADK, ZFYVE27, TMEM170A, WDR74, PTP4A2, CYP3A43, ATIC, TDRKH, MYLIP,
GNAI2, ALKBH2, SEZ6L2, PUM2, OARD1, NFYA, B3GALT1, ASPHD1, ALG10, XRRA1, SPCS2, STMN3, NAA20, ASF1B, H4C11, H3C3, CGGBP1, C3orf38, TM9SF1, HMGN4, EEF2K, PGAP2, CERS6, XKR9, LACTB2,
FEM1C, EFCAB13, USP42, NOP9, NFYB, MMADHC, DHRS1, IMMT, ZSWIM1, TOMM22, SGTA, EEF2KMT, BBS1, TTI2, TMEM33, PDIA3, NEDD8-MDP1, NEDD8, GMPR2, FOXN2, ESCO1, EIF2B3, PYURF, PIGY, NCOA3,
MTMR4, HERC3, TXNIP, SPAG16, SCNN1G, SC5D, PPM1G, EVI5, CCDC32, SPOP, SLC30A5, SCAMP5, TMEM186, PMM2, DDTL, DDT, PRPSAP2, TMEM230, TMEM222, SCLT1, HSP90B1, CRLS1, C4orf33, ZNF107, PDHB,
IDH3B, AP3S2, ZNF451, WDR35, PKIG, HSPE1-MOB4, HSPE1, HSPD1, TPST1, NBPF1, TUBGCP3, SLC25A13, GMCL1, WDR59, TTLL4, NOC3L, FBXO34, RAD54L, POLR2J3, SANBR, KIAA1586, GTF2H2C, EIF4A3, DIABLO, MRPS18C,
HELQ, OXNAD1, LRRC37A3, DPH3, BCKDHB, UCKL1, SLX1B, SLX1A, DHDDS, BOLA2B, BOLA2, RSU1, RPS3A, VPS25, SLC30A6, PGRMC2, SSNA1, PIGF, NABP1, MSH5, CRIPT, ANAPC2, TTC39C, TMEM161A, PTPDC1,
FANCF, ESCO2, TMEM218, PRRC2B, PHF20, NDUFA5, FITM2, CCDC13, XRN2, KIF16B, FOXJ3, ERLIN1, DNAJC24, DCDC1, ZSCAN12, SLC25A10, NOL11, CPPED1, VKORC1, NFAT5, UTP11, SRP54, SLC45A4, NDUFA12, MAP2K3,
DMAP1, EMSY, ZNF253, STAT1, RPAIN, NUP88, MRPL21, IGHMBP2, DNAJB5, DBI, C2orf76, NABP2, MRPS15, HBQ1, CDK5RAP3, ANAPC5, PDIA4, ZBTB45, TSFM, NIP7, MAGOHB, ERCC6L2, DHX8, COG8, SEH1L,
MRPL16, MAGOH, ABCA3, PSMA5, DCAF10, AKR1B1, ZNF20, PDCL, MRPL39, ZNF184, PDE8A, MITD1, ZSCAN9, TOMM6, SCAF8, CMTR2, STAU1, PHOSPHO2, HAGH, FAHD1, DDX27, CFAP210, H4C3, GFM1, ZSCAN26,
ROMO1, NSUN5, NFS1, KCTD5, SBK2, PARVG, CGRRF1, RMND1, MRPL55, DCPH1, ZC3H6, EAPP, TNPO3, HM13, GPR6, ANKRD40, ZBTB40, MOK, UQCRQ, GDF9, ATR, SMIM26, THUMPD1, PNPT1, PDE4C,
HLTF, RBSN, NOXA1, HDAC4, GID8, GEMIN7, EIF2D, DIDO1, CSTF3, ACAD9, UBN1, RPL22L1, POLE4, PEX16, GLYR1, BAIAP2, PPP4R3B, PCID2, CUL4A, TATDN3, SETD3, NSL1, COMMD2, CD46, CCNK
